Organism: Mus musculus
Source: Mouse Genome Informatics, Mammalian Phenotype annotations of single-gene genotypes

Genes whose perturbation gives this phenotype (1):
- Kptn (kaptin): Kptn<tm1a(EUCOMM)Wtsi>/Kptn<tm1a(EUCOMM)Wtsi> PMID:37437211

Phenotype: increased cerebral cortex total cell area
increase in the total area of all cells contained in the cerebral cortex
Identifier: MP:0020597
Parent terms: is a abnormal cerebral cortex total cell area
